Organism: Homo sapiens
Source: miEAA, NPInter mature

microRNAs (202):
hsa-miR-101-3p, hsa-miR-103a-2-5p, hsa-miR-106a-3p, hsa-miR-106b-3p, hsa-miR-107, hsa-miR-10a-3p, hsa-miR-1244, hsa-miR-1256, hsa-miR-1260a, hsa-miR-1260b, hsa-miR-1272, hsa-miR-1283, hsa-miR-1305, hsa-miR-1306-3p, hsa-miR-132-3p, hsa-miR-1322, hsa-miR-1324, hsa-miR-141-3p, hsa-miR-142-3p, hsa-miR-143-3p, hsa-miR-144-3p, hsa-miR-145-3p, hsa-miR-150-3p, hsa-miR-151a-3p, hsa-miR-154-3p,
hsa-miR-155-3p, hsa-miR-15a-3p, hsa-miR-15b-3p, hsa-miR-16-1-3p, hsa-miR-17-3p, hsa-miR-181a-3p, hsa-miR-181b-5p, hsa-miR-181c-3p, hsa-miR-181d-5p, hsa-miR-186-3p, hsa-miR-188-3p, hsa-miR-1910-5p, hsa-miR-195-3p, hsa-miR-196a-3p, hsa-miR-196b-3p, hsa-miR-198, hsa-miR-202-3p, hsa-miR-2052, hsa-miR-2054, hsa-miR-20a-3p, hsa-miR-20b-3p, hsa-miR-2113, hsa-miR-2115-3p, hsa-miR-2116-3p, hsa-miR-212-3p,
hsa-miR-219a-1-3p, hsa-miR-22-3p, hsa-miR-221-3p, hsa-miR-222-3p, hsa-miR-224-3p, hsa-miR-2276-3p, hsa-miR-2277-3p, hsa-miR-26a-2-3p, hsa-miR-26b-3p, hsa-miR-28-3p, hsa-miR-297, hsa-miR-298, hsa-miR-29b-1-5p, hsa-miR-302f, hsa-miR-3065-3p, hsa-miR-30a-3p, hsa-miR-30d-3p, hsa-miR-30e-3p, hsa-miR-3120-3p, hsa-miR-3123, hsa-miR-3125, hsa-miR-3130-3p, hsa-miR-3133, hsa-miR-3143, hsa-miR-3163,
hsa-miR-3174, hsa-miR-3187-3p, hsa-miR-3188, hsa-miR-3199, hsa-miR-32-3p, hsa-miR-337-3p, hsa-miR-338-3p, hsa-miR-33a-3p, hsa-miR-33b-3p, hsa-miR-340-3p, hsa-miR-342-3p, hsa-miR-365a-3p, hsa-miR-369-3p, hsa-miR-376a-3p, hsa-miR-376b-3p, hsa-miR-376c-3p, hsa-miR-378a-3p, hsa-miR-378b, hsa-miR-378c, hsa-miR-379-3p, hsa-miR-380-3p, hsa-miR-382-3p, hsa-miR-410-3p, hsa-miR-421, hsa-miR-422a,
hsa-miR-424-3p, hsa-miR-4257, hsa-miR-4262, hsa-miR-4272, hsa-miR-4282, hsa-miR-4287, hsa-miR-4307, hsa-miR-4310, hsa-miR-4311, hsa-miR-4328, hsa-miR-4458, hsa-miR-4500, hsa-miR-450b-3p, hsa-miR-455-3p, hsa-miR-466, hsa-miR-4782-3p, hsa-miR-485-3p, hsa-miR-490-3p, hsa-miR-493-3p, hsa-miR-494-3p, hsa-miR-495-3p, hsa-miR-497-3p, hsa-miR-499a-3p, hsa-miR-503-5p, hsa-miR-505-3p,
hsa-miR-508-3p, hsa-miR-509-3-5p, hsa-miR-509-3p, hsa-miR-513a-3p, hsa-miR-513b-5p, hsa-miR-516a-3p, hsa-miR-516b-3p, hsa-miR-517c-3p, hsa-miR-518d-3p, hsa-miR-518e-3p, hsa-miR-518f-3p, hsa-miR-519a-3p, hsa-miR-519b-3p, hsa-miR-519c-3p, hsa-miR-519d-3p, hsa-miR-520c-3p, hsa-miR-520d-3p, hsa-miR-520f-3p, hsa-miR-520g-3p, hsa-miR-520h, hsa-miR-522-3p, hsa-miR-523-3p, hsa-miR-524-3p, hsa-miR-526a-5p, hsa-miR-526b-3p,
hsa-miR-532-3p, hsa-miR-539-5p, hsa-miR-543, hsa-miR-545-3p, hsa-miR-548a-5p, hsa-miR-548b-3p, hsa-miR-548c-3p, hsa-miR-548d-3p, hsa-miR-548g-3p, hsa-miR-548h-5p, hsa-miR-548i, hsa-miR-548j-5p, hsa-miR-548k, hsa-miR-548l, hsa-miR-548n, hsa-miR-548s, hsa-miR-548t-5p, hsa-miR-548u, hsa-miR-548w, hsa-miR-554, hsa-miR-556-3p, hsa-miR-559, hsa-miR-561-3p, hsa-miR-570-3p, hsa-miR-577,
hsa-miR-578, hsa-miR-579-3p, hsa-miR-581, hsa-miR-588, hsa-miR-589-3p, hsa-miR-590-3p, hsa-miR-591, hsa-miR-595, hsa-miR-607, hsa-miR-625-3p, hsa-miR-629-3p, hsa-miR-641, hsa-miR-646, hsa-miR-655-3p, hsa-miR-664a-3p, hsa-miR-6766-3p, hsa-miR-6838-5p, hsa-miR-7-1-3p, hsa-miR-7-2-3p, hsa-miR-759, hsa-miR-760, hsa-miR-767-3p, hsa-miR-802, hsa-miR-888-3p, hsa-miR-93-3p,
hsa-miR-96-3p, hsa-miR-98-5p

microRNA set: HMGA2
